# FLYWCH1

Organism: Homo sapiens
Source: miEAA, miRTarBase mature

microRNAs (10):
hsa-miR-6836-3p, hsa-miR-1288-3p, hsa-miR-4442, hsa-miR-6781-3p, hsa-miR-615-5p, hsa-miR-92a-3p, hsa-miR-3152-5p, hsa-miR-2682-3p, hsa-miR-7704, hsa-miR-335-5p
